maintenance of presynaptic active zone structure
Caenorhabditis elegans, Gene Ontology annotations

A process which maintains the organization and the arrangement of proteins at the active zone to ensure the fusion and docking of vesicles and the release of neurotransmitters.

Identifier: GO:0048790
Synonyms: maintenance of pre-synaptic active zone structure
Parent terms: is a maintenance of synapse structure; is a presynaptic active zone organization
Aspect: biological process
Evidence codes: IBA biological aspect of ancestor; IEA electronic annotation; IMP mutant phenotype

Genes annotated directly (3):
- elks-1 (ELKS/RAB6-interacting/CAST family member 2): involved in, IBA
- cla-1 (Protein clarinet): involved in, IMP PMID:29160205
- unc-10 (Rab-3-interacting molecule unc-10): involved in, IEA
